Gene set: abnormal mitochondrion morphology
Species: Mus musculus (genes given as human orthologs)
Database: Harmonizome dataset MPO Gene-Phenotype Associations
Description: Any structural anomaly of the mitochondria. (Human Phenotype Ontology, HP_0008322)
Link: http://www.informatics.jax.org/searches/Phat.cgi?id=MP:0006035
Set type: phenotype
Association: gene-phenotype associations from phenotyping studies of knockout mice
Measurement: association by various assays depending on phenotype

Genes (78):
CLPP, SUCLA2, AFG3L2, SLC8A1, SNPH, COL8A2, PVALB, PTPMT1, MFN1, CHDH, VCP, DNM1L, MUC2, PTCD2, BCS1L, CTNS, DAP3, OMA1, PRKN, MED30, BCL2L2, NOA1, KIF5B, MFN2, MCU,
PLD6, HPRT1, PNPLA2, NCOA3, CYP11A1, VDAC3, GRID2, CD44, COQ7, TOP1MT, CTF1, MRTFA, PLA2G6, NRF1, POLG, EPG5, COL6A3, CERT1, PPARGC1B, CISD2, POLG2, PISD, CBL, SESN2, NDUFS4,
INS, TYK2, MT-ND6, DST, ULK1, OPA3, OPA1, PINK1, BDKRB2, PDSS2, PRKG1, PHB2, ADGRG6, NDUFS6, NDUFA13, HTRA2, TK2, TFAM, CST6, MTERF2, HSPD1, RNASEH1, THEM5, ESRRG, PEX13,
MPV17, CXADR, TLR2
